Organism: Schizosaccharomyces pombe
Source: Gene Ontology annotations
Aspect: cellular component
Evidence codes: EXP inferred from experiment; IBA biological aspect of ancestor; IEA electronic annotation; ISO sequence orthology

Genes annotated directly (32):
- rps001 (40S ribosomal protein uS2): part of, EXP PMID:39379376; IBA; IEA
- rps1002 (40S ribosomal protein eS10): part of, EXP PMID:39379376; IBA
- rps101 (40S ribosomal protein eS1): part of, ISO; IEA
- rps102 (40S ribosomal protein eS1): part of, EXP PMID:39379376; IEA
- rps1101 (40S ribosomal protein uS17): part of, EXP PMID:39379376; IBA; IEA
- rps1201 (40S ribosomal protein eS12): part of, EXP PMID:39379376; IBA
- rps13 (40S ribosomal protein uS15): part of, EXP PMID:39379376; IBA
- rps1402 (40S ribosomal protein uS11): part of, EXP PMID:39379376; IBA
- rps1502 (40S ribosomal protein uS19): part of, EXP PMID:39379376; IBA
- rps1601 (40S ribosomal protein uS9): part of, EXP PMID:39379376; IBA
- rps1701 (40S ribosomal protein eS17): part of, EXP PMID:39379376; IBA
- rps1802 (40S ribosomal protein uS13): part of, EXP PMID:39379376
- rps1901 (40S ribosomal protein eS19): part of, EXP PMID:39379376; IBA; IEA
- rps2 (40S ribosomal protein uS5): part of, EXP PMID:39379376; IBA
- rps20 (40S ribosomal protein uS10): part of, EXP PMID:39379376; IBA
- rps21 (40S ribosomal protein S21): part of, EXP PMID:39379376; IBA
- rps2201 (40S ribosomal protein uS8): part of, EXP PMID:39379376; IBA; IEA
- rps23 (40S ribosomal protein uS12): part of, EXP PMID:39379376; IBA
- rps2401 (40S ribosomal protein eS24): part of, EXP PMID:39379376; IBA
- rps2502 (40S ribosomal protein eS25): part of, EXP PMID:39379376; IBA
- rps2602 (40S ribosomal protein eS26): part of, EXP PMID:39379376; IBA
- rps27 (40S ribosomal protein eS27): part of, EXP PMID:39379376; IBA
- rps2801 (40S ribosomal protein eS28): part of, EXP PMID:39379376; IBA
- rps29 (40S ribosomal protein uS14): part of, EXP PMID:39379376; IBA
- rps3: part of, EXP PMID:39379376; IBA
- rps3002 (40S ribosomal protein eS30): part of, EXP PMID:39379376; IBA
- rps403 (40S ribosomal protein eS4): part of, EXP PMID:39379376; IBA; IEA
- rps5 (40S ribosomal protein uS7): part of, EXP PMID:39379376; IBA
- rps602 (40S ribosomal protein eS6): part of, EXP PMID:39379376
- rps7 (40S ribosomal protein eS7): part of, EXP PMID:39379376; IBA
- rps802 (40S ribosomal protein eS8): part of, EXP PMID:39379376; IBA
- rps902 (40S ribosomal protein uS4): part of, EXP PMID:39379376; IBA

Genes annotated directly: part of, ISO (6):
ubi3, rps601, rpl1101, rpl1102, ubi5, rps1801

Genes annotated directly: part of, IBA; IEA (6):
rps002, rps1102, rps1902, rps2202, rps401, rps402

Genes annotated directly: part of, IBA (15):
rps901, rps1001, rps502, rps1202, rps1401, rps2402, rps2302, rps2802, rps2601, rps1602, rps801, rps1501, rps3001, rps2501, rps1702

GO term: cytosolic small ribosomal subunit
The small subunit of a ribosome located in the cytosol.
Identifier: GO:0022627
Parent terms: is a small ribosomal subunit; part of cytosolic ribosome
